Phenotype: Aplasia of the vagina
Species: Homo sapiens
Database: Human Phenotype Ontology gene annotations
Description: Aplasia of the vagina.
Identifier: HP:0003250
Synonyms: Absent vagina; Congenital absence of the vagina
Parent terms: is a Aplasia/Hypoplasia of the vagina

Genes with this phenotype in their diseases (4):
- GATA3 (GATA binding protein 3): hypoparathyroidism-deafness-renal disease syndrome (OMIM:146255, 1/1)
- PAX3 (paired box 3): Waardenburg syndrome type 1 (OMIM:193500)
- PPP2R1A (protein phosphatase 2 scaffold subunit Aalpha): Houge-Janssens syndrome type 2 (ORPHA:457284, occasional)
- WNT4 (Wnt family member 4): mullerian aplasia and hyperandrogenism (OMIM:158330, 1/1)
